PLAUR
Homo sapiens, Enrichr library BioPlex 2017

Set type: proteins that physically interact with the named protein or belong to its complex
Resource: http://bioplex.hms.harvard.edu/

Genes (59):
EMILIN3, P3H3, ADCK1, MGAT4B, LARGE2, CHSY3, TXNDC16, NDST2, ARSK, DHFR2, TUBB3, ARSB, LOXL2, NAGLU, DDX11L8, POGLUT1, NEK4, PI4K2B, LAMB2, EXT1, UBE3A, GLB1, EOGT, POFUT4, XRCC3,
BMP8B, HUS1, CHSY1, GCLM, ST3GAL4, DNAJB9, MAN2A1, LARGE1, TATDN2, NDST1, MANEA, SGSH, MELK, RPUSD3, POMGNT2, TUBA4A, PXDN, MAN1A1, MAN2A2, DHRS4, TAFAZZIN, DDX11, TOP2B, MBTPS1, PLTP,
ARSA, MGAT5, PCYOX1, GALNS, NOCT, PKN1, PCSK5, CNTNAP3B, MCM9
